Relations of Homo sapiens SAP30 in curated interaction databases, through Pathway Commons

SAP30 interacts with ABT1 (BioGRID) [PMID 33961781]; ACTBL2 (BioGRID) [PMID 33961781]; ACTL6A (BioGRID) [PMID 35831314]; ADAT3 (BioGRID) [PMID 33961781]; APBB2 (IntAct) [PMID 32814053]; ARID1A (BioGRID) [PMID 35831314]; ARID4A (IntAct/BioGRID) [PMID 11283269, 21148318, 26496610, 33961781, 35831314]; ARID4B (IntAct/BioGRID) [PMID 24981860, 26344197, 26496610, 33961781, 35831314]; ASH2L (BioGRID/HPRD) [PMID 12670868, 35831314]; BAG3 (IntAct) [PMID 32814053]; BAHCC1 (IntAct/BioGRID) [PMID 26496610, 33961781]; BCL11A (BioGRID) [PMID 24981860]; BCL11B (BioGRID) [PMID 24981860]; BCL7B (BioGRID) [PMID 33961781]; BPTF (BioGRID) [PMID 24981860]; BRD4 (BioGRID) [PMID 32416067]; BRMS1 (IntAct/BioGRID/HPRD) [PMID 14581478, 15451426, 26496610, 33961781]; BRMS1L (IntAct/BioGRID/HPRD) [PMID 15451426, 24981860, 26496610, 33961781]; BRPF3 (BioGRID) [PMID 31753913]; C15orf40 (BioGRID) [PMID 33961781]; C17orf49 (BioGRID) [PMID 24981860]; CD8A (HPRD) [PMID 9790534]; CDK2AP1 (BioGRID) [PMID 24981860]; CHAF1A (BioGRID) [PMID 24981860]; CHAF1B (BioGRID) [PMID 24981860].
SAP30 interacts with CHD3 (BioGRID/HPRD) [PMID 11784859, 24981860, 35831314]; CHD4 (BioGRID/HPRD) [PMID 9790534, 24981860]; CHD5 (BioGRID) [PMID 24981860]; CIC (BioGRID) [PMID 29844126]; CIR1 (BIND/IntAct/BioGRID/HPRD) [PMID 9874765, 11000236, 12223465]; CLIC2 (BioGRID) [PMID 33961781]; CMBL (IntAct/BioGRID) [PMID 26496610]; CPSF2 (BioGRID) [PMID 35831314]; CSNK2A1 (BioGRID) [PMID 35271311]; CSNK2A2 (BioGRID) [PMID 35271311]; CTBP1 (BioGRID) [PMID 36688959]; CUL4B (BioGRID) [PMID 25189618, 34026424]; DDB1 (BioGRID) [PMID 25189618]; DECR1 (BioGRID) [PMID 33961781]; DKK2 (BioGRID) [PMID 33961781]; DNTTIP1 (BioGRID) [PMID 35831314]; DPY30 (BioGRID) [PMID 24981860]; DR1 (IntAct) [PMID 32814053]; E2F1 (BIND) [PMID 12808131]; EBP (IntAct/BioGRID) [PMID 26496610]; EED (BioGRID) [PMID 24981860]; EFTUD2 (BioGRID) [PMID 35831314]; EIF3A (HPRD) [PMID 9790534]; ELAVL4 (IntAct) [PMID 32814053]; EZH1 (BioGRID) [PMID 24981860].
SAP30 interacts with EZH2 (BioGRID) [PMID 24981860, 27634302]; FHL2 (BioGRID) [PMID 33961781]; FNBP4 (BioGRID) [PMID 35831314]; FOXK1 (IntAct/BioGRID) [PMID 25609649, 26496610, 33961781]; FOXK2 (IntAct/BioGRID) [PMID 25609649, 26496610, 27773593, 33961781]; GAR1 (IntAct/BioGRID) [PMID 26496610]; GATAD1 (BioGRID) [PMID 24981860, 26841866]; GATAD2A (BioGRID) [PMID 24981860]; GATAD2B (BioGRID) [PMID 24981860]; GPS1 (BioGRID) [PMID 35831314]; GTF2B (IntAct) [PMID 32814053]; GTF3C3 (IntAct) [PMID 32814053]; H2AC11 (HPRD) [PMID 9651585]; H2AC13 (HPRD) [PMID 9651585]; H2AC15 (HPRD) [PMID 9651585]; H2AC16 (HPRD) [PMID 9651585]; H2AC17 (HPRD) [PMID 9651585]; H2AZ1 (BioGRID) [PMID 35271311]; H2BC21 (BioGRID/HPRD) [PMID 9651585, 19015240]; H3-4 (HPRD) [PMID 9651585]; H4C1 (BioGRID) [PMID 30804502]; H4C11 (BioGRID) [PMID 30804502]; H4C12 (BioGRID) [PMID 30804502]; H4C13 (BioGRID) [PMID 30804502]; H4C14 (BioGRID) [PMID 30804502].
SAP30 interacts with H4C15 (BioGRID) [PMID 30804502]; H4C16 (BioGRID) [PMID 30804502]; H4C2 (BioGRID) [PMID 30804502]; H4C3 (BioGRID) [PMID 30804502]; H4C4 (BioGRID) [PMID 30804502]; H4C5 (BioGRID) [PMID 30804502]; H4C6 (BioGRID) [PMID 30804502]; H4C8 (BioGRID) [PMID 30804502]; H4C9 (BioGRID) [PMID 30804502]; HAT1 (BioGRID) [PMID 24981860]; HBP1 (BioGRID/HPRD) [PMID 15235594, 29911972]; HCFC1 (BioGRID/HPRD) [PMID 12670868, 35831314]; HDAC1 (IntAct/BioGRID/HPRD) [PMID 9150135, 9651585, 9790534, 9885572, 10444591, 11013263 and 17 more]; HDAC2 (IntAct/BioGRID/HPRD) [PMID 9150135, 9651585, 9790534, 9885572, 10444591, 11013263 and 12 more]; HDAC3 (BioGRID/HPRD) [PMID 11013263, 16820529]; HDAC6 (BioGRID) [PMID 35831314]; HEXIM1 (HPRD) [PMID 12670868]; HJURP (BioGRID) [PMID 24981860]; HMGXB4 (BioGRID) [PMID 24981860]; HSCB (IntAct) [PMID 24606901]; HSP90AA1 (BioGRID/HPRD) [PMID 12670868, 35831314]; HSPA1A (HPRD) [PMID 12670868]; HSPA1B (HPRD) [PMID 12670868]; HSPA4 (BioGRID) [PMID 35831314]; HSPA5 (BioGRID) [PMID 35831314].
SAP30 interacts with HSPA8 (BioGRID/HPRD) [PMID 12670868, 35831314]; HTT (IntAct/HPRD) [PMID 10441327, 32814053]; ID3 (IntAct/BioGRID) [PMID 20211142]; ING1 (IntAct/BioGRID/HPRD) [PMID 11118440, 11784859, 15451426, 26496610, 33961781, 35831314]; ING2 (IntAct/BioGRID) [PMID 16387653, 26496610, 28514442, 33961781]; KDM1A (BioGRID) [PMID 35831314]; KMT2A (BioGRID) [PMID 12453419]; LIN37 (BioGRID) [PMID 24981860]; LIN52 (BioGRID) [PMID 24981860]; LIN9 (BioGRID) [PMID 24981860]; LYST (IntAct/BioGRID) [PMID 26496610]; MAX (BIND/BioGRID) [PMID 12808131, 33961781]; MBD2 (BioGRID/HPRD) [PMID 9790534, 24981860]; MBD3 (BioGRID/HPRD) [PMID 9790534, 24981860, 35831314]; MBNL1 (BioGRID) [PMID 35271311]; MDM2 (BioGRID) [PMID 33961781]; MIER1 (BioGRID) [PMID 35831314]; MRPL22 (BioGRID) [PMID 24981860]; MTA1 (BioGRID) [PMID 24981860]; MTA2 (BioGRID/HPRD) [PMID 9790534, 10444591, 24981860, 35831314]; MTA3 (BioGRID) [PMID 24981860]; MTF2 (BioGRID) [PMID 24981860]; MXD1 (BioGRID/HPRD) [PMID 7889570, 11101889]; MXD3 (IntAct/BioGRID) [PMID 28514442, 33961781]; MYBL2 (BioGRID) [PMID 24981860].
SAP30 interacts with MYC (BIND) [PMID 12808131]; MYCN (BioGRID) [PMID 35013218]; NCOR1 (BioGRID/HPRD) [PMID 9702189, 11013263, 35831314]; NCOR2 (IntAct/BioGRID/HPRD) [PMID 9702189, 11013263, 35831314]; NDRG1 (IntAct) [PMID 32814053]; OGT (BioGRID) [PMID 35831314]; PARP1 (BioGRID) [PMID 35271311]; PCBD1 (IntAct/BioGRID) [PMID 20211142]; PHF1 (BioGRID) [PMID 24981860, 29846670]; PHF12 (BioGRID) [PMID 11390640, 24981860]; PHF23 (IntAct/BioGRID) [PMID 28514442, 33961781]; PIAS4 (IntAct) [PMID 32814053]; PLEKHA4 (BioGRID) [PMID 31091453]; PWWP2A (BioGRID) [PMID 24981860]; RAN (BioGRID) [PMID 35831314]; RBBP4 (IntAct/BioGRID/HPRD) [PMID 9150135, 9651585, 9790534, 10444591, 11118440, 11283269 and 7 more]; RBBP5 (BioGRID) [PMID 35831314]; RBBP7 (IntAct/BioGRID/HPRD) [PMID 9150135, 9651585, 9790534, 10444591, 11283269, 11784859 and 8 more]; RBP1 (BioGRID/HPRD) [PMID 11118440, 15451426, 16479010]; RPF2 (IntAct/BioGRID) [PMID 30021884]; RPL15 (BioGRID) [PMID 33961781]; SAMSN1 (BioGRID) [PMID 20478393]; SAP130 (IntAct/BioGRID) [PMID 24981860, 26496610, 33961781, 35831314]; SAP18 (BioGRID/HPRD) [PMID 9150135, 35831314]; SAP25 (BioGRID) [PMID 16449650].
SAP30 interacts with SAP30BP (HPRD) [PMID 15496587]; SAP30L (BioGRID) [PMID 33961781]; SHPRH (BioGRID) [PMID 24981860]; SIN3A (IntAct/BioGRID/HPRD) [PMID 9651585, 9702189, 9790534, 10444591, 11013263, 11118440 and 14 more]; SIN3B (IntAct/BioGRID/HPRD) [PMID 10444591, 12670868, 24981860, 26496610, 33961781]; SINHCAF (IntAct/BioGRID) [PMID 22865885, 26496610, 28514442, 33961781]; SIRT1 (BioGRID) [PMID 34163012]; SMARCA1 (BioGRID) [PMID 24981860]; SMARCA2 (BioGRID) [PMID 12453419, 35831314]; SMARCA4 (BioGRID/HPRD) [PMID 11784859, 35831314]; SMARCA5 (BioGRID) [PMID 24981860, 35831314]; SMARCB1 (BioGRID) [PMID 35831314]; SMARCC1 (BioGRID/HPRD) [PMID 11784859, 35831314]; SMARCC2 (BioGRID) [PMID 35831314]; SMARCD1 (BioGRID) [PMID 35831314]; SMC1A (IntAct/BioGRID) [PMID 26496610]; SNCA (IntAct) [PMID 32814053]; SP1 (BioGRID) [PMID 35831314]; SRA1 (IntAct/BioGRID) [PMID 26496610]; SUDS3 (IntAct/BioGRID) [PMID 24981860, 26496610, 33961781, 35831314]; SUZ12 (BioGRID) [PMID 24981860]; SYMPK (BioGRID) [PMID 35831314]; TAF1 (BIND) [PMID 12808131]; TAF6 (BioGRID) [PMID 12453419, 35831314]; TGIF2 (BioGRID) [PMID 33961781].
SAP30 interacts with TGIF2LX (BioGRID) [PMID 33961781]; TNIP2 (BioGRID) [PMID 27609421]; TNRC18 (IntAct/BioGRID) [PMID 26496610, 33961781]; TOP3B (BioGRID) [PMID 35748872]; TRIM28 (BioGRID) [PMID 29955894]; TRIM33 (IntAct) [PMID 20603019]; UBASH3B (BioGRID) [PMID 9790534]; UHRF1 (BioGRID) [PMID 36302855]; VHL (BioGRID) [PMID 35205757]; WDR5 (BioGRID) [PMID 35831314]; YY1 (BioGRID/HPRD) [PMID 12788099]; ZCCHC17 (IntAct/BioGRID) [PMID 26496610]; ZNF217 (BioGRID) [PMID 35831314]; ZNF219 (BioGRID) [PMID 24981860]; ZNF296 (BioGRID) [PMID 24981860]; ZNF395 (BioGRID) [PMID 17897615]; ZNF512B (BioGRID) [PMID 24981860]; ZNF704 (IntAct/BioGRID) [PMID 28514442, 33961781].
SAP30 is in a complex with ACTL6A (CORUM) [PMID 11784859]; ARID1A (CORUM) [PMID 11784859]; ARID4A (IntAct/CORUM) [PMID 11238380, 14559996, 14681455, 16387653, 20142042, 24189169 and 1 more]; ARID4B (IntAct/CORUM) [PMID 9702189, 9885572, 11238380, 11283269, 11784859, 12724404 and 6 more]; ASH2L (CORUM) [PMID 12670868]; BRMS1 (IntAct/CORUM) [PMID 11238380, 14559996, 14581478, 14681455, 16387653, 20142042 and 2 more]; BRMS1L (IntAct/CORUM) [PMID 11238380, 14559996, 14681455, 16387653, 20142042, 24189169 and 1 more]; CHD3 (CORUM) [PMID 12453419]; CPSF2 (CORUM) [PMID 12453419]; EFTUD2 (CORUM) [PMID 12453419]; HCFC1 (CORUM) [PMID 12670868]; HDAC1 (IntAct/CORUM) [PMID 9150135, 9651585, 9702189, 9885572, 11013263, 11238380 and 13 more]; HDAC2 (IntAct/CORUM) [PMID 9150135, 9651585, 9702189, 9885572, 11013263, 11238380 and 13 more]; HDAC3 (CORUM) [PMID 11013263]; HSP90AA1 (CORUM) [PMID 12670868]; HSPA4 (CORUM) [PMID 12670868]; HSPA5 (CORUM) [PMID 12670868]; HSPA8 (CORUM) [PMID 12670868]; ING1 (IntAct/CORUM) [PMID 11238380, 11784859, 14559996, 14681455, 20142042, 24189169 and 1 more]; ING2 (IntAct/CORUM) [PMID 11238380, 14559996, 14681455, 16387653, 20142042, 24189169 and 1 more]; KDM1A (CORUM) [PMID 12453419]; KMT2A (CORUM) [PMID 12453419]; MBD3 (CORUM) [PMID 12453419]; MTA2 (CORUM) [PMID 12453419]; NCOR1 (CORUM) [PMID 11013263].
SAP30 is in a complex with NCOR2 (CORUM) [PMID 11013263]; OGT (IntAct/CORUM) [PMID 11238380, 12670868, 14559996, 14681455, 20142042, 24189169 and 1 more]; RAN (CORUM) [PMID 12453419]; RBBP4 (IntAct/CORUM) [PMID 9150135, 9651585, 9702189, 9885572, 11238380, 11283269 and 12 more]; RBBP5 (CORUM) [PMID 12453419]; RBBP7 (IntAct/CORUM) [PMID 9150135, 9651585, 9702189, 9885572, 11238380, 11283269 and 12 more]; SAP130 (IntAct/CORUM) [PMID 9885572, 11238380, 12724404, 14559996, 14681455, 16387653 and 4 more]; SAP18 (CORUM) [PMID 9150135, 9651585, 11784859, 12453419, 16449650]; SAP25 (CORUM) [PMID 16449650]; SAP30L (IntAct) [PMID 11238380, 14559996, 14681455, 20142042, 24189169, 33800128]; SETD1A (CORUM) [PMID 12670868]; SIN3A (IntAct/CORUM) [PMID 9150135, 9651585, 9702189, 9885572, 11013263, 11238380 and 13 more]; SIN3B (IntAct/CORUM) [PMID 11238380, 12670868, 14559996, 14581478, 14681455, 20142042 and 2 more]; SINHCAF (IntAct) [PMID 11238380, 14559996, 14681455, 20142042, 24189169, 33800128]; SMARCA2 (CORUM) [PMID 12453419]; SMARCA4 (CORUM) [PMID 11784859]; SMARCA5 (CORUM) [PMID 12453419]; SMARCB1 (CORUM) [PMID 11784859, 12453419]; SMARCC1 (CORUM) [PMID 11784859, 12453419]; SMARCC2 (CORUM) [PMID 11784859, 12453419]; SMARCD1 (CORUM) [PMID 11784859]; SP1 (CORUM) [PMID 12670868]; SUDS3 (IntAct/CORUM) [PMID 11238380, 12670868, 12724404, 14559996, 14681455, 16387653 and 4 more]; SYMPK (CORUM) [PMID 12453419]; TAF1 (CORUM) [PMID 12453419].
SAP30 is in a complex with TAF12 (CORUM) [PMID 12453419]; TAF6 (CORUM) [PMID 12453419]; TAF9 (CORUM) [PMID 12453419]; TBP (CORUM) [PMID 12453419]; TET1 (IntAct) [PMID 11238380, 14559996, 14681455, 20142042, 24189169, 33800128]; WDR5 (CORUM) [PMID 12453419, 12670868].